# SIX1

Organism: Homo sapiens
Source: miEAA, TransmiR Transcription factors precursor

microRNAs (5):
hsa-mir-200c, hsa-mir-200a, hsa-mir-200b, hsa-mir-12136, hsa-mir-4485
